Set: WP_FUMARATE_HYDRATASE_DEFICIENT_PAPILLARY_RENAL_CELL_CARCINOMA
Species: Homo sapiens
Database: MSigDB 2026.2.Hs, WikiPathways
Description: Fumarate hydratase deficient papillary renal cell carcinoma
Exact source: WP4241

Members (33):
- ARNT (aryl hydrocarbon receptor nuclear translocator)
- BIRC7 (baculoviral IAP repeat containing 7)
- CADM2 (cell adhesion molecule 2)
- CDKN1A (cyclin dependent kinase inhibitor 1A)
- COL21A1 (collagen type XXI alpha 1 chain)
- CREBBP (CREB binding lysine acetyltransferase)
- CTSK (cathepsin K)
- CUL2 (cullin 2)
- DIAPH1 (diaphanous related formin 1)
- DVL2 (dishevelled segment polarity protein 2)
- EGLN1 (egl-9 family hypoxia inducible factor 1)
- EGLN2 (egl-9 family hypoxia inducible factor 2)
- EGLN3 (egl-9 family hypoxia inducible factor 3)
- ELOB (elongin B)
- ELOC (elongin C)
- EP300 (EP300 lysine acetyltransferase)
- EPAS1 (endothelial PAS domain protein 1)
- FH (fumarate hydratase)
- HIF1A (hypoxia inducible factor 1 subunit alpha)
- PDGFB (platelet derived growth factor subunit B)
- PRCC (proline rich mitotic checkpoint control factor)
- RBX1 (ring-box 1)
- SETD2 (SET domain containing 2, histone lysine methyltransferase)
- SFPQ (splicing factor proline and glutamine rich)
- SLC2A1 (solute carrier family 2 member 1)
- TFE3 (transcription factor binding to IGHM enhancer 3)
- TFEB (transcription factor EB)
- TGFA (transforming growth factor alpha)
- TGFB1 (transforming growth factor beta 1)
- TGFB2 (transforming growth factor beta 2)
- TGFB3 (transforming growth factor beta 3)
- VEGFA (vascular endothelial growth factor A)
- VHL (von Hippel-Lindau tumor suppressor)
